SPARCL1 (Homo sapiens): relations recorded in MSigDB transcription factor motif sets

SPARCL1 has its expression controlled by FOXO4; MEIS1; MTF1; NFE2L1.